# Combined immunodeficiency-multiple intestinal atresia

Organism: Homo sapiens
Source: Orphanet rare diseases and associated genes

A rare genetic disease characterized by multiple intestinal atresia in association with combined immunodeficiency and inflammatory bowel disease. Clinical features include widespread atresia extending from the stomach to the rectum, homogenous calcifications in the abdominal cavity, hepatic cholestasis, cirrhosis, and chronic liver failure, hypoplastic thymus, and increased susceptibility to mainly bacteria and viruses. The immunological phenotype consists of profound generalized T-cell lymphopenia and milder natural killer cell and B-cell lymphopenia, as well as low serum levels of IgG, IgA, and IgM, with elevated serum IgE. The disease is mostly fatal in infancy or childhood.

Associated genes (2):
- TTC7A (tetratricopeptide repeat domain 7A): disease-causing germline mutation(s) (loss of function), PMID:24417819 PMID:25174867
- PI4KA (phosphatidylinositol 4-kinase alpha): disease-causing germline mutation(s), PMID:34415310

Identifier: ORPHA:436252
Parent terms: is a Syndromic intestinal malformation; is a Rare immune disease with inflammatory bowel disease; is a Syndrome with combined immunodeficiency; is a Rare disorder potentially indicated for hematopoietic stem cell transplant
